Gene set: negative regulation of peptidyl-serine phosphorylation
Species: Homo sapiens
Database: Harmonizome dataset GO Biological Process Annotations 2015
Description: Any process that stops, prevents, or reduces the frequency, rate or extent of the phosphorylation of peptidyl-serine. (Gene Ontology, GO_0033137)
Link: http://amigo.geneontology.org/amigo/term/GO:0033137
Set type: biological process

Genes (20):
CAV1, PDE4D, NCK2, INPP5J, DKK1, RACK1, INPP5K, PPM1F, PAQR3, DMTN, NCK1, DDIT4, MLXIPL, BDKRB2, BAK1, GPD1L, SMAD7, DMD, CNKSR3, BAX
